# sphingolipid biosynthetic process (GO:0030148)

Organism: Caenorhabditis elegans
Source: WormEnrichr library GO Biological Process GeneRIF Predicted zscore
Set type: genes predicted for the term from their co-expression with genes already linked to it

Genes (200):
aagr-1, aagr-2, abt-4, acl-7, acs-5, ads-1, adt-2, ampd-1, asp-5, atn-1, azin-1, B0303.11, bar-1, bas-1, bcat-1, C01B10.3, C05D12.3, C05D2.8, C18B2.5, C23H3.2, C26B9.5, C31H5.6, C38H2.2, C44H9.5, C49A9.2,
catp-7, cept-1, cest-32, cest-4, cnt-1, copb-1, copg-1, cpna-1, cpz-2, ctsa-2, ctsa-3.1, dapk-1, dct-6, dhcr-24, dhs-3, drh-2, eat-17, eat-6, eelo-2, elo-3, erm-1, ets-4, exc-15, F07A11.4, F16F9.4,
F25B5.3, F35C11.4, F35E12.10, F53C11.1, F55H12.3, F56F10.1, F59E12.16, far-8, fard-1, fce-1, fshr-1, gba-1, gcp-2.1, gdh-1, gei-1, gldc-1, glt-1, gly-5, gon-1, gon-2, gpdh-3, gta-1, gtl-1, haf-4, haf-9,
hir-1, hmit-1.3, hpd-1, hpo-34, hrg-11.2, hrg-11.3, hum-1, hum-8, hxk-2, ifb-2, ifo-1, inx-16, ipgm-1, ipla-7, irg-7, itr-1, itx-1, K02D10.1, K02F3.2, K05C4.2, K09E9.1, kcc-1, kcc-2, kdin-1, klf-1,
klp-4, kola-2, kola-4, kola-5, lec-1, lec-5, ltah-1.2, lys-8, mans-2, maph-1.1, math-26, math-3, math-4, mbl-1, mma-1, mop-25.1, mrp-1, ncr-1, ndg-4, nep-17, nep-22, nhr-27, nhr-80, nhx-8, nkb-1,
nkb-3, nrfl-1, nspg-13, nspg-6, nspg-7.1, ogdh-1, ola-1, papl-1, pcp-1, pcp-3, pes-7, pfas-1, pgm-2, pgp-3, pitr-1, plc-2, pmt-1, pod-2, pph-5, ptr-14, ptr-21, ptr-24, R07E3.1, R09H10.5, R10E8.7,
R10H10.3, rack-1, rig-6, rme-1, rpl-17, rpl-7, rps-20, rps-3, rps-3A, rps-4, rskn-2, scav-1, sec-23, sec-24.1, sma-4, sma-5, smd-1, smp-2, spin-1, spl-1, spl-3, sptl-1, sptl-2, strt-10, sulp-7,
T02C5.1, T08B1.1, T16G12.1, T19D12.2, T21C9.6, tax-6, tdo-2, tpi-1, trak-1, tre-3, tyr-6, ugt-17, unc-116, vha-6, Y102A11A.3, Y32F6A.4, Y37D8A.2, Y41D4A.4, Y43C5A.2, Y47G6A.5, Y54F10AM.8, Y73B6BL.31, zipt-2.1, ZK121.2, zmp-4
